MAP kinase kinase kinase activity (GO:0004709)
Caenorhabditis elegans, WormEnrichr library GO Molecular Function AutoRIF

Set type: genes linked to the term through PubMed papers that mention both

Genes (54):
duox-2, ndk-1, pek-1, unc-44, egl-5, vig-1, sir-2.1, let-60, unc-70, elt-2, pmk-1, djr-1.1, glr-1, atf-7, lit-1, lig-4, kgb-1, dlk-1, ins-6, hif-1, atf-6, skn-1, fsn-1, gar-3, xbp-1,
ins-4, pmk-3, nsy-1, bli-3, glo-4, amx-2, ppm-1.A, ksr-1, frm-1, sydn-1, daf-15, gcn-2, aak-2, tir-1, egl-3, daf-16, lin-45, ser-5, ssup-72, mpk-1, sqrd-1, mom-4, gcy-35, acy-3, sek-1,
mkk-4, mrp-1, wrm-1, rpm-1
